Organism: Homo sapiens
Source: Harmonizome dataset GO Biological Process Annotations 2025
Set type: biological process
Association: gene-biological process associations from curated gene annotations
Measurement: association by literature curation

Genes (20):
ADCY9, ADRA1A, ADRA1B, ADRA1D, ADRA2A, ADRA2B, ADRA2C, ADRB1, ADRB2, ADRB3, AKAP13, CHGA, DRD1, DRD5, GNAS, GPR101, LMBRD2, PDE4D, RAPGEF2, ZDHHC21

Gene list: adrenergic receptor signaling pathway
A series of molecular signals generated as a consequence of an adrenergic receptor binding to one of its physiological ligands. (Gene Ontology, GO_0071875)
Link: http://amigo.geneontology.org/amigo/term/GO:0071875
